T-cell non-Hodgkin lymphoma
Caenorhabditis elegans, Alliance of Genome Resources disease annotations

A non-Hodgkin lymphoma of T-cell lineage.

Identifier: DOID:0081312
Synonyms: T-Cell Lymphoma; T-Cell Lymphomas
Parent terms: is a non-Hodgkin lymphoma
Child terms with annotated genes: mature T-cell and NK-cell lymphoma (20); anaplastic large cell lymphoma (1); peripheral T-cell lymphoma (5); nasal type extranodal NK/T-cell lymphoma (16); T-cell acute lymphoblastic leukemia (18); acute biphenotypic leukemia (6)
Evidence codes: IEA electronic annotation

Associated genes (4):
- cki-2 (Cyclin-dependent kinase inhibitor domain-containing protein): marker via orthology, IEA based on CDKN1A (Hsa)
- egl-15 (Myoblast growth factor receptor egl-15;receptor protein-tyrosine kinase): implicated via orthology, IEA based on FGFR1 (Hsa)
- jhdm-1 (JmjC domain-containing histone demethylation protein 1): implicated via orthology, IEA based on Kdm2b (Rno)
- met-1 (Histone-lysine N-methyltransferase): implicated via orthology, IEA based on SETD2 (Hsa)

Further genes annotated to more specific terms (45):
dot-1.2, pgp-8, dot-1.5, dot-1.3, sod-2, C01G5.5, ceh-63, pgp-4, zig-4, pgp-1, rle-1, pgp-9, ZC443.1, sta-1, dot-1.4, hif-1, rpl-5, rig-6, rpl-10L, lin-12, C56G3.2, jun-1, rpl-11.1, exc-15, glp-1,
zag-1, pgp-14, sod-3, pgp-5, pgp-12, gpx-4, D1053.2, gpx-3, pgp-3, rpl-11.2, ver-1, pgp-6, gpx-5, pgp-2, npp-10, dot-1.1, blmp-1, C07D8.6, F53F1.2, pgp-7
